Pathway: Methdilazine H1-Antihistamine Action
Species: Mus musculus
Database: SMPDB, Enrichment Map gene sets
Identifier: SMP0059730
Note: members projected from human orthologs

Genes (8):
Gnaq, Gnb1, Gng2, Hrh1, Itpr1, Nfkb1, Plcb1, Prkcb
